microRNA set: CD3G
Species: Homo sapiens
Database: miEAA, miRTarBase mature

microRNAs (18):
hsa-miR-1827, hsa-miR-6516-5p, hsa-miR-1227-3p, hsa-miR-6086, hsa-miR-6499-3p, hsa-miR-377-5p, hsa-miR-3612, hsa-miR-455-3p, hsa-miR-4257, hsa-miR-650, hsa-miR-4695-5p, hsa-miR-4252, hsa-miR-1910-3p, hsa-miR-6840-3p, hsa-miR-6511a-5p, hsa-miR-665, hsa-miR-4537, hsa-miR-2467-3p
